dorsal/ventral pattern formation
Caenorhabditis elegans, Gene Ontology annotations

The regionalization process in which the areas along the dorsal/ventral axis are established that will lead to differences in cell differentiation. The dorsal/ventral axis is defined by a line that runs orthogonal to both the anterior/posterior and left/right axes. The dorsal end is defined by the upper or back side of an organism. The ventral end is defined by the lower or front side of an organism.

Identifier: GO:0009953
Synonyms: dorsal-ventral pattern formation; dorsoventral pattern formation
Parent terms: is a regionalization
Aspect: biological process
Evidence codes: IBA biological aspect of ancestor

Genes annotated directly (1):
- nas-39 (Zinc metalloproteinase nas-39): involved in, IBA
